Disease: congenital dyserythropoietic anemia type IIIb
Species: Rattus norvegicus
Database: Rat Genome Database disease ontology annotations
Description: A congenital dyserythropoietic anemia characterized by macrocytic anemia, aberrant giant multinucleated erythroblasts in the bone marrow, and skull defects secondary to severe anemia with ineffective erythropoiesis and that has material basis in homozygous or compound heterozygous mutation in the RACGAP1 gene on chromosome 12q13.
Identifier: DOID:0051001
Synonyms: CDAN3B; CDA type IIIb; congenital dyserythropoietic anemia type IIIb, autosomal recessive
Parent terms: is a autosomal recessive disease; is a congenital dyserythropoietic anemia
Evidence codes: ISO sequence orthology

Genes annotated directly (1):
- Racgap1 (Rac GTPase-activating protein 1): ISO from OMIM; ISO from ClinVar PMID:36200420
